# Naegeli-Franceschetti-Jadassohn syndrome

Organism: Homo sapiens
Source: GenCC gene-disease validity submissions

Genes (1):
- KRT14 (keratin 14): limited (autosomal dominant, Ambry Genetics); strong (autosomal dominant, Genomics England PanelApp); strong (autosomal dominant, Labcorp Genetics (formerly Invitae)) PMID:198318 PMID:1303619; supportive (autosomal dominant, Orphanet); 2 more

Identifier: MONDO:0008059
